# BLH6 (AT4G34610)

Organism: Arabidopsis thaliana
Source: AGRIS AtRegNet

Confirmed direct targets, PMID 25533953 (1):
REV
